LIN28B (lin-28 RNA binding posttranscriptional regulator B)
Homo sapiens, TransmiR v3, ChIP-seq

Level 1: binding at a predicted promoter (12):
- hsa-mir-10398
- hsa-mir-12136
- hsa-mir-128-1
- hsa-mir-3652
- hsa-mir-3692
- hsa-mir-4519
- hsa-mir-4706
- hsa-mir-4738
- hsa-mir-548al
- hsa-mir-6073
- hsa-mir-6791
- hsa-mir-6810

Level 2: binding at a promoter supported by high-throughput data (29):
hsa-mir-1914, hsa-mir-5587, hsa-mir-628, hsa-mir-103a-1, hsa-mir-3176, hsa-mir-4753, hsa-mir-3165, hsa-mir-647, hsa-mir-937, hsa-mir-4677, hsa-mir-6889, hsa-mir-3607, hsa-mir-580, hsa-mir-1306, hsa-mir-3618, hsa-mir-3941, hsa-mir-6769a, hsa-mir-6834, hsa-mir-6848, hsa-mir-95, hsa-mir-6873, hsa-mir-7108, hsa-mir-6806, hsa-mir-3655, hsa-mir-32,
hsa-mir-3654, hsa-mir-4781, hsa-mir-6758, hsa-mir-4485
